microRNA set: iodide transport (GO:0015705)
Species: Homo sapiens
Database: miEAA, GO Annotations indirect mature

microRNAs (55):
hsa-miR-6779-5p hsa-miR-455-3p hsa-miR-377-5p hsa-miR-26b-5p hsa-miR-6780a-5p hsa-miR-6086 hsa-miR-3612 hsa-miR-10b-5p hsa-miR-1827 hsa-miR-593-3p hsa-miR-339-5p hsa-miR-6799-5p hsa-miR-4537 hsa-miR-3689c hsa-miR-6895-3p hsa-miR-4728-5p hsa-miR-3614-5p hsa-miR-6842-3p hsa-miR-6823-3p hsa-miR-3689a-3p hsa-miR-661 hsa-miR-10a-5p hsa-miR-6807-5p hsa-miR-6785-5p hsa-miR-335-5p
hsa-miR-6499-3p hsa-miR-6818-3p hsa-let-7f-5p hsa-miR-650 hsa-miR-3192-5p hsa-miR-4257 hsa-miR-1228-3p hsa-miR-146b-5p hsa-miR-34b-3p hsa-miR-149-3p hsa-miR-5699-3p hsa-miR-2114-3p hsa-miR-6516-5p hsa-miR-548c-3p hsa-miR-1273h-5p hsa-miR-4715-5p hsa-miR-6883-5p hsa-miR-2467-3p hsa-miR-124-3p hsa-miR-1910-3p hsa-miR-30b-3p hsa-miR-4421 hsa-miR-6732-3p hsa-miR-4684-5p hsa-miR-381-3p
hsa-miR-3689b-3p hsa-miR-647 hsa-miR-6500-3p hsa-miR-6511a-5p hsa-miR-7106-5p
